Organism: Mus musculus
Source: miEAA, miRTarBase mature

microRNAs (7):
mmu-miR-690 mmu-miR-758-3p mmu-miR-665-3p mmu-miR-24-3p mmu-miR-301b-3p mmu-miR-1943-5p mmu-miR-149-5p

microRNA set: Htr5a
